Relations of Homo sapiens TMEM101 in MSigDB transcription factor motif sets, through Pathway Commons

TMEM101 has its expression controlled by AR; CBFA2T2; CBFA2T3; ELK1; NR3C1.